Organism: Homo sapiens
Source: miEAA, NPInter mature

microRNAs (1):
- hsa-miR-129-5p

microRNA set: RP4-733B9.1
